Apical dendrite
Homo sapiens, Enrichr library Jensen COMPARTMENTS

Set type: proteins located in a subcellular compartment
Resource: http://compartments.jensenlab.org/

Genes (12):
- CLU (clusterin)
- CPEB3 (cytoplasmic polyadenylation element binding protein 3)
- FLNA (filamin A)
- MYO1D (myosin ID)
- NEURL1 (neuralized E3 ubiquitin protein ligase 1)
- NSMF (NMDA receptor synaptonuclear signaling and neuronal migration factor)
- OSBP2 (oxysterol binding protein 2)
- PPARGC1A (PPARG coactivator 1 alpha)
- PTK2B (protein tyrosine kinase 2 beta)
- SEZ6 (seizure related 6 homolog)
- SLC17A8 (solute carrier family 17 member 8)
- SLC4A10 (solute carrier family 4 member 10)
